Organism: Candidozyma auris
Source: Gene Ontology annotations
Aspect: biological process
Evidence codes: IEA electronic annotation

Genes annotated directly (1):
- B9J08_002444: acts upstream of or within, IEA

GO term: magnesium ion homeostasis
Any process involved in the maintenance of an internal steady state of magnesium ions within an organism or cell.
Identifier: GO:0010960
Parent terms: is a monoatomic cation homeostasis; is a inorganic ion homeostasis
